# autosomal dominant intellectual developmental disorder 38

Organism: Mus musculus
Source: Rat Genome Database disease ontology annotations
Evidence codes: IAGP association of genotype and phenotype; ISO sequence orthology

An autosomal dominant intellectual developmental disorder that has material basis in an autosomal dominant mutation of the EEF1A2 gene on chromosome 20q13.33.

Genes annotated directly (1):
- Eef1a2 (eukaryotic translation elongation factor 1 alpha 2): IAGP from MouseDO; ISO from OMIM; ISO from ClinVar PMID:18414213

Identifier: DOID:0070068
Synonyms: autosomal dominant mental retardation 38; autosomal dominant non-syndromic intellectual disability 38; INTELLECTUAL DISABILITY, AUTOSOMAL DOMINANT 38; MRD38; PRELDS; psychomotor retardation, epilepsy, and language disability syndrome
Parent terms: is a autosomal dominant intellectual developmental disorder
